WAY-625895
Homo sapiens, Probes & Drugs

Targets (4):
- LMNA (lamin A/C): biochemical pActivity 4.65
- HCRTR1 (hypocretin receptor 1): cellular pActivity 5.48
- MAPT (microtubule associated protein tau): biochemical pActivity 4.85
- RORC (RAR related orphan receptor C): biochemical pActivity 4.8
